Disease: infantile myofibromatosis 1
Species: Xenopus laevis
Database: Alliance of Genome Resources disease annotations
Description: An infantile myofibromatosis that has material basis in heterozygous mutation in the PDGFRB gene on chromosome 5q32.
Identifier: DOID:0070666
Synonyms: IMF1
Parent terms: is a autosomal dominant disease; is a infantile myofibromatosis
Evidence codes: IEA electronic annotation

Associated genes (1):
- pdgfrb.S (platelet-derived growth factor receptor, beta polypeptide S homeolog): implicated via orthology, IEA based on PDGFRB (Hsa)
